microRNA set: NCOA4
Species: Homo sapiens
Database: miEAA, TransmiR Transcription factors precursor

microRNAs (3):
- hsa-mir-4485
- hsa-mir-663a
- hsa-mir-4473
